Organism: Saccharomyces cerevisiae S288C
Source: Gene Ontology annotations
Aspect: biological process
Evidence codes: IBA biological aspect of ancestor; IDA direct assay; IGI genetic interaction; IMP mutant phenotype

Genes annotated directly (8):
- NUP57 (FG-nucleoporin NUP57): involved in, IGI with NUP100 PMID:21659568; IGI with NUP145 PMID:21659568; IBA
- NUP100 (FG-nucleoporin NUP100): involved in, IGI with NUP145 PMID:21659568; IGI with NUP57 PMID:21659568
- EAF1 (Eaf1p): involved in, IDA (has input PAH1) PMID:38961766
- NUP157 (Nup157p): involved in, IBA
- NUP145 (nucleocytoplasmic transporter NUP145): involved in, IGI with NUP100 PMID:21659568; IGI with NUP57 PMID:21659568
- NUP2 (nucleoporin NUP2): involved in, IMP PMID:16929305
- NUP170 (Nup170p): involved in, IMP PMID:16929305; IMP PMID:21659568; IBA
- ICE2 (Ice2p): involved in, IMP PMID:15911569

GO term: protein localization to nuclear inner membrane
A process in which a protein is transported to, or maintained in, a location within the nuclear inner membrane.
Identifier: GO:0036228
Parent terms: is a protein localization to membrane; is a protein localization to nuclear envelope
